Organism: Danio rerio
Source: ZFIN single-gene phenotypes, by affected structure or process
Aspect: biological process

Genes whose perturbation gives this phenotype (1):
- gmds (GDP-mannose 4,6-dehydratase): (decreased process quality) WT + MO1-gmds ZDB-PUB-140923-16

Phenotype: obsolete fucosylation
OBSOLETE. The covalent attachment of a fucosyl group to an acceptor molecule.
Identifier: GO:0036065
